GDC-0973
Homo sapiens, Harmonizome dataset CTD Gene-Chemical Interactions

Link: http://ctdbase.org/detail.go?type=chem&acc=C574276
Set type: chemical
Association: gene-chemical associations by manual literature curation
Measurement: association by literature curation

Genes (9):
BRAF, CCND1, PARP1, BCL2L11, MAPK1, MAPK3, RPS6, KRAS, NRAS
